TENM2 (Homo sapiens): relations recorded in curated interaction databases

TENM2 interacts with CD81 (IntAct) [PMID 32900848]; CD9 (IntAct) [PMID 26686862]; DCAF4 (BioGRID) [PMID 30945288]; DISC1 (IntAct) [PMID 31413325]; LAMP1 (IntAct/BioGRID) [PMID 29568061]; MYC (IntAct) [PMID 21150319]; RHOA (BioGRID) [PMID 31871319]; RHOB (BioGRID) [PMID 31871319]; RHOC (BioGRID) [PMID 31871319]; RHOH (BioGRID) [PMID 31871319]; TSPAN15 (IntAct) [PMID 26686862]; TSPAN5 (IntAct) [PMID 26686862].